microRNA set: COPS3
Species: Homo sapiens
Database: miEAA, NPInter mature

microRNAs (52):
- hsa-miR-1185-5p
- hsa-miR-1224-3p
- hsa-miR-1277-3p
- hsa-miR-143-3p
- hsa-miR-147b-3p
- hsa-miR-151a-3p
- hsa-miR-155-3p
- hsa-miR-17-3p
- hsa-miR-194-5p
- hsa-miR-196a-3p
- hsa-miR-196b-3p
- hsa-miR-199a-5p
- hsa-miR-214-5p
- hsa-miR-216a-3p
- hsa-miR-217-5p
- hsa-miR-22-3p
- hsa-miR-25-3p
- hsa-miR-28-3p
- hsa-miR-299-3p
- hsa-miR-300
- hsa-miR-302a-3p
- hsa-miR-3065-3p
- hsa-miR-3132
- hsa-miR-3165
- hsa-miR-324-3p
- hsa-miR-328-3p
- hsa-miR-331-3p
- hsa-miR-338-3p
- hsa-miR-362-5p
- hsa-miR-370-3p
- hsa-miR-376a-5p
- hsa-miR-379-3p
- hsa-miR-381-3p
- hsa-miR-4303
- hsa-miR-495-3p
- hsa-miR-500b-5p
- hsa-miR-509-3-5p
- hsa-miR-532-3p
- hsa-miR-544b
- hsa-miR-545-3p
- hsa-miR-548m
- hsa-miR-548p
- hsa-miR-5688
- hsa-miR-570-3p
- hsa-miR-583
- hsa-miR-646
- hsa-miR-655-3p
- hsa-miR-7-1-3p
- hsa-miR-7-2-3p
- hsa-miR-802
- hsa-miR-891b
- hsa-miR-98-5p
